GO term: regulation of ATP metabolic process
Species: Caenorhabditis elegans
Database: Gene Ontology annotations
Description: Any process that modulates the frequency, rate or extent of ATP metabolic process.
Identifier: GO:1903578
Synonyms: regulation of ATP metabolism
Parent terms: is a regulation of purine nucleotide metabolic process
Regulates: regulates ATP metabolic process
Child terms with annotated genes: regulation of glycolytic process (4); regulation of ATP biosynthetic process (1)
Aspect: biological process
Evidence codes: IMP mutant phenotype

Genes annotated directly (1):
- hlh-2 (Helix-loop-helix protein hlh-2): involved in, IMP PMID:32203922

Further genes annotated to more specific terms (5):
aakg-4 aakg-2 aakg-3 Y39A1A.21 aakg-1
